Term: Weaver syndrome
Species: Homo sapiens
Database: DISEASES (Jensen lab), knowledge channel; confidence from 1 to 5
Description: A syndrome that is characterized by prenatal and postnatal overgrowth, accelerated osseous maturation, characteristic craniofacial appearance, and developmental delay and has material basis in heterozygous mutation in the EZH2 gene on chromosome 7q36.
Identifier: DOID:14731
Synonyms: camptodactyly-overgrowth-unusual facies syndrome; EZH2-RELATED DISORDER; Weaver-like syndrome; Weaver-Smith syndrome; Weaver-Williams syndrome; WSS
Parent terms: is a congenital hypothyroidism; is a autosomal dominant disease; is a Congenital Hand Deformities; is a Multiple Abnormalities; is a Craniofacial Abnormalities

Genes annotated directly (1):
- EZH2 (enhancer of zeste 2 polycomb repressive complex 2 subunit): confidence 5, MedlinePlus
